Compound: CX-6258
Species: Homo sapiens
Database: DGIdb

Targets (4):
- PIM1 (Pim-1 proto-oncogene, serine/threonine kinase): inhibitor; GuideToPharmacology
- PIM2 (Pim-2 proto-oncogene, serine/threonine kinase): inhibitor; GuideToPharmacology
- PIM3 (Pim-3 proto-oncogene, serine/threonine kinase): inhibitor; GuideToPharmacology
- PTEN (phosphatase and tensin homolog): JAX-CKB
